Organism: Caenorhabditis elegans
Source: Gene Ontology annotations
Aspect: molecular function
Evidence codes: IBA biological aspect of ancestor; IEA electronic annotation

Genes annotated directly (2):
- F26D11.1: enables, IEA; IBA
- ZK938.3 (ATPase AAA-type core domain-containing protein): enables, IBA

GO term: gluconokinase activity
Catalysis of the reaction: D-gluconate + ATP = 6-phospho-D-gluconate + ADP + 2 H+.
Identifier: GO:0046316
Parent terms: is a kinase activity; is a phosphotransferase activity, alcohol group as acceptor
